Organism: Homo sapiens
Source: Enrichr library DepMap CRISPR GeneDependency CellLines 2023
Set type: genes whose CRISPR knockout reduces the fitness of a cancer cell line
Resource: https://depmap.org/

Genes (415):
ABCD1 ABHD17A ACBD5 ACOX1 ACSL3 ADSS2 AGAP9 AHCYL1 AK2 AKIRIN1 ALX3 ANKRD11 APEX2 APH1A AQP7 ARHGEF7 ARPP19 ASNS ASPM ATAD2 ATIC ATP1B3 ATP5MC1 ATP5MG B4GALNT3
B9D1 BCDIN3D BET1 BMPR1A BNIP2 BRD7 BRI3 BRMS1 BRPF1 C16orf90 C17orf58 C18ORF21 C2CD4D C9orf78 CA5A CACNA1C CAD CBX1 CCDC12 CCNC CDC25B CDK6 CEND1 CEP55 CERS2
CHKA CHMP1A CHTOP CIT CLCC1 CLK2 CMIP CNOT2 CNOT9 COXFA4 CPAMD8 CPNE7 CSDE1 CTAGE9 CTRB2 CUL2 CUL7 CUL9 CWF19L1 CXCL1 CYB5B DCP2 DEF8 DEFB129 DHODH
DLD DLGAP5 DLST DNAJA1 DNAJB12 DOCK5 DPH1 DPM3 DPY19L2 DPY30 DRC12 DSTN DUXA DVL3 EDC4 EEF1A1 EGLN2 EHMT2 EIF2AK4 EIF4H EIF5B ENO1 ENSA EPN2 FAAP100
FAF2 FBLIM1 FCGR1A FERMT1 FLII FOSL1 FPGS FRG2C FURIN GART GATAD2A GCN1 GGA3 GGT1 GGTLC1 GMNN GNB1 GNPNAT1 GOLGA8M GOLGA8R GPATCH1 GRAP GRHL2 GRK2 GUCA2A
GZMH H2AC7 H2BC18 H2BC3 H3-3B HADHA HAPLN4 HEATR3 HEMK2 HID1 HIGD2A HIKESHI HJV HNRNPA1L2 HNRNPR HSD17B4 HSP90AA1 ICE2 IDH3A IFITM2 IGF1R IGLON5 IMPDH2 INS INTS14
INTS4 IPPK IRS2 IST1 ISYNA1 ITFG2 ITGA3 ITGB1 JADE2 JAZF1 JUNB KAT7 KCNA5 KGD4 KIF14 KMT2D KRAS KRT31 KRT8 KRTAP17-1 KRTAP21-1 KRTAP5-1 KRTAP9-6 KRTCAP2 LAMTOR4
LCE1B LCE1F LCE2C LEMD2 LENG1 LGALS9B LIMD2 LRRC37B LRRC73 LSM14A LST1 MAF1 MAPKAP1 MAPKAPK5 MBTPS2 MED10 MED19 MED24 MED7 METTL15 MIOS MLX MMGT1 MOGS MRPL50
MUC20 MXRA7 MYBL1 NAA30 NAA35 NACA2 NAF1 NAMPT NASP NCKAP1 NDE1 NDUFA13 NDUFA9 NDUFB1 NFE2L3 NFKBIE NINJ2 NME2 NMNAT1 NPEPPS NPM1 NRBF2 NSMCE2 NUDT17 NUP35
NUP58 NUPR2 NUSAP1 NXT1 OLFML3 OR10A4 OR1E2 OR2S2 OR4K1 ORC3 PARL PARS2 PC PDZK1 PEF1 PEX1 PEX10 PEX13 PEX14 PEX19 PEX26 PEX5 PEX6 PFAS PIAS1
PIGH PIK3CA PLAC8 PNRC2 POLR1G POLR2M PPARG PRAMEF18 PRAMEF20 PRCC PRDX2 PSENEN PSMG1 PSPC1 PTOV1 PTTG1 QRSL1 RAB10 RAB13 RAB18 RAB6A RABL2A RAC3 RAF1 RALGAPA1
RANBP1 RASA4 RBM12 RBM15 RBM4B RELA RFK RFWD3 RHOC RHOF RICTOR RNASEK RPL13A RPL15 RPL21 RPL23A RPL35A RPL36A RPL6 RPL7L1 RPRML RPS10 RPS2 RPSA RRAGA
RRAGC RRN3 RSAD1 RSPH9 S100A11 SAMD4B SAMHD1 SCAF11 SCG5 SCNM1 SCRT1 SCYL1 SDHB SEC11A SEPTIN14 SETDB1 SFTA2 SGPP1 SIDT2 SLC12A7 SLC25A38 SLC25A5 SLC2A1 SLC31A1 SLC38A2
SLC4A7 SLC5A3 SLC7A5 SLX9 SMARCD1 SMG1 SMS SNRPD3 SOCS5 SOWAHC SOX9 SPAG5 SPINT1 SPRING1 SPRR1A SPRR1B SPTSSA SREBF1 SRSF9 SSBP3 ST13 ST3GAL1 STAMBP STARD7 STRIP1
STX4 SUGP2 SUMO1 SUMO2 SYNCRIP TADA2B TADA3 TAF13 TAF6L TDG TEAD4 TFAP4 THRSP TIPARP TKT TMCO6 TMEM230 TNFRSF8 TOR2A TOX4 TPRKB TRIP13 TSPAN9 TSSK4 TUBB4B
TYRO3 UAP1 UBE2H UBE2S UBE2V1 UBIAD1 UFC1 UMPS UPK2 UQCRQ USB1 USE1 USP17L10 USP17L13 USP18 VOPP1 VPS16 VPS4A VTI1B WDR26 WDR36 WDR48 WDR59 WDR70 XRCC2
YEATS2 YIPF2 YIPF3 YJEFN3 YPEL1 YTHDF2 YWHAZ ZBTB12 ZC3H3 ZFC3H1 ZNF236 ZNF511 ZNF593 ZNF705B ZNF91

Gene set: PA-TU-8902
